# protoporphyrinogen oxidase activity, oxygen as acceptor

Organism: Bos taurus
Source: Gene Ontology annotations
Aspect: molecular function
Evidence codes: EXP inferred from experiment; IBA biological aspect of ancestor; IEA electronic annotation

Catalysis of the reaction: 3 O2 + protoporphyrinogen IX = 3 H2O2 + protoporphyrin IX.

Genes annotated directly (1):
- PPOX (protoporphyrinogen oxidase): enables, EXP PMID:7607249; IEA; IBA

Identifier: GO:0004729
Synonyms: oxygen-dependent protoporphyrinogen oxidase activity
Parent terms: is a oxidoreductase activity, acting on the CH-CH group of donors, oxygen as acceptor; is a protoporphyrinogen oxidase activity
